# B3GNT6

Organism: Homo sapiens
Source: miEAA, miRTarBase mature

microRNAs (9):
- hsa-miR-2355-3p
- hsa-miR-3614-5p
- hsa-miR-3909
- hsa-miR-518a-5p
- hsa-miR-527
- hsa-miR-548aw
- hsa-miR-6500-3p
- hsa-miR-676-3p
- hsa-miR-6852-3p
